LEVOSIMENDAN
Homo sapiens, DGIdb

Targets (7):
- KCNJ11 (potassium inwardly rectifying channel subfamily J member 11): TdgClinicalTrial
- PDE3A (phosphodiesterase 3A): inhibitor; ChEMBL
- PDE3B (phosphodiesterase 3B): inhibitor; ChEMBL
- TNC (tenascin C): TTD
- TNNC1 (troponin C1, slow skeletal and cardiac type): positive modulator; ChEMBL, TEND, TdgClinicalTrial
- TNNI3 (troponin I3, cardiac type): positive modulator; ChEMBL
- TNNT2 (troponin T2, cardiac type): positive modulator; ChEMBL
